# detection of light stimulus involved in visual perception

Organism: Canis lupus familiaris
Source: Gene Ontology annotations
Aspect: biological process
Evidence codes: IBA biological aspect of ancestor; IEA electronic annotation

The series of events involved in visual perception in which a light stimulus is received and converted into a molecular signal.

Genes annotated directly (2):
- GNAT3 (G protein subunit alpha transducin 3): involved in, IBA; IEA
- RGS9BP (regulator of G protein signaling 9 binding protein): involved in, IBA

Genes annotated directly: involved in, IEA (12):
CACNA1F, CACNA2D4, CCDC66, CEP250, CNGB1, GNAT1, GNAT2, GRM6, GUCY2F, PRCD, RPE65, TULP1

Identifier: GO:0050908
Synonyms: sensory detection of light during visual perception; sensory detection of light stimulus during visual perception; sensory transduction of light during visual perception; sensory transduction of light stimulus during visual perception; visual perception, detection of light stimulus; visual perception, sensory transduction during perception of light
Parent terms: is a detection of light stimulus involved in sensory perception; part of visual perception
